Organism: Caenorhabditis elegans
Source: Gene Ontology annotations
Aspect: biological process
Evidence codes: IEA electronic annotation

Genes annotated directly (1):
- lite-1 (High-energy light unresponsive protein 1): involved in, IEA

GO term: blue light signaling pathway
The series of molecular signals initiated upon sensing of blue light by photoreceptor molecule, at a wavelength between 400nm and 470nm.
Identifier: GO:0009785
Synonyms: blue light signalling pathway
Parent terms: is a intracellular receptor signaling pathway; is a cellular response to blue light
